microRNA set: manchette (GO:0002177)
Species: Mus musculus
Database: miEAA, GO Annotations indirect mature

microRNAs (37):
- mmu-miR-292a-3p
- mmu-miR-875-3p
- mmu-miR-466d-3p
- mmu-miR-758-3p
- mmu-miR-3089-5p
- mmu-miR-876-5p
- mmu-miR-363-5p
- mmu-miR-1195
- mmu-miR-410-3p
- mmu-miR-466e-3p
- mmu-miR-466n-3p
- mmu-miR-466b-3p
- mmu-miR-344d-3p
- mmu-miR-1b-5p
- mmu-miR-466c-3p
- mmu-miR-467g
- mmu-miR-3471
- mmu-miR-467a-5p
- mmu-miR-466a-3p
- mmu-miR-466p-3p
- mmu-miR-208a-5p
- mmu-miR-339-5p
- mmu-miR-335-5p
- mmu-miR-290a-3p
- mmu-miR-669m-3p
- mmu-miR-1199-5p
- mmu-miR-466i-3p
- mmu-miR-26a-5p
- mmu-miR-693-3p
- mmu-miR-665-3p
- mmu-miR-804
- mmu-miR-329-3p
- mmu-miR-297b-3p
- mmu-miR-362-3p
- mmu-miR-124-3p
- mmu-miR-9-5p
- mmu-miR-344e-3p
